protein desumoylation
Homo sapiens, Harmonizome dataset GO Biological Process Annotations 2025

The process in which a SUMO protein (small ubiquitin-related modifier) is cleaved from its target protein. (Gene Ontology, GO_0016926)

Link: http://amigo.geneontology.org/amigo/term/GO:0016926
Set type: biological process
Association: gene-biological process associations from curated gene annotations
Measurement: association by literature curation

Genes (8):
HINT1, SENP1, SENP2, SENP3, SENP5, SENP6, SENP7, USPL1
